lipoprotein lipid oxidation
Homo sapiens, Gene Ontology annotations

The modification of a lipoprotein by oxidation of the lipid group.

Identifier: GO:0034439
Parent terms: is a lipid oxidation; is a lipoprotein oxidation
Aspect: biological process
Evidence codes: ISS sequence or structural similarity

Genes annotated directly (1):
- SAMD1 (sterile alpha motif domain containing 1): involved in, ISS
